Set: regulation of macroautophagy (GO:0016241)
Species: Caenorhabditis elegans
Database: WormEnrichr library GO Biological Process GeneRIF
Set type: genes linked to the term through PubMed papers that mention both

Genes (35):
- phb-1 (Mitochondrial prohibitin complex protein 1)
- atg-16.2 (Autophagic-related protein 16.2)
- xbp-1 (X-box-binding protein 1)
- cdc-48.1 (Transitional endoplasmic reticulum ATPase homolog 1)
- hlh-30 (Helix-loop-helix protein 30)
- lgg-2 (Protein lgg;Protein lgg-2)
- klf-1 (Kruppel-like factor 1)
- apn-1 (Apurinic-apyrimidinic endonuclease)
- skn-1 (BZIP domain-containing protein;Protein skinhead-1)
- pha-4 (Defective pharyngeal development protein 4)
- dnj-27 (DnaJ homolog subfamily C member 10;Thioredoxin domain-containing protein)
- nhr-49 (NR LBD domain-containing protein;Nuclear hormone receptor family member nhr-49)
- mtm-3 (Phosphatidylinositol-3,5-bisphosphate 3-phosphatase MTMR3)
- pcm-1 (Protein-L-isoaspartate O-methyltransferase)
- daf-16 (Forkhead box protein O)
- bec-1 (Beclin homolog)
- hpk-1 (Homeodomain-interacting protein kinase 1)
- exo-3 (DNA-(apurinic or apyrimidinic site) endonuclease;exodeoxyribonuclease III)
- elt-2 (Transcription factor elt-2)
- atg-18 (Autophagy-related protein 18)
- hsf-1 (Heat shock transcription factor hsf-1)
- lipl-4 (Lipase lipl-4)
- tald-1 (Transaldolase)
- atfs-1 (Stress activated transcription factor atfs-1)
- rpl-37A (Large ribosomal subunit protein eL43)
- klf-3 (Kruppel-like factor 3)
- nhr-62 (NR LBD domain-containing protein;Nuclear hormone receptor family member nhr-62)
- ain-1 (ALG-1 INteracting protein)
- egl-4 (cGMP-dependent protein kinase;cGMP-dependent protein kinase egl-4)
- atf-7 (Transcription factor atf-7)
- lgg-1 (Protein lgg-1)
- exc-9 (Cysteine-rich protein 1)
- atg-16.1 (Autophagic-related protein 16.1)
- fmo-2 (Flavin-containing monooxygenase)
- pmk-3 (Mitogen-activated protein kinase pmk-3;mitogen-activated protein kinase)
